complex cortical dysplasia with other brain malformations 2
Mus musculus, Alliance of Genome Resources disease annotations

A complex cortical dysplasia with other brain malformations that has material basis in autosomal dominant inheritance of heterozygous mutation in the kinesin family member 5C (KIF5C) gene on chromosome 2q23.

Identifier: DOID:0090133
Synonyms: CDCBM2
Parent terms: is a autosomal dominant disease; is a complex cortical dysplasia with other brain malformations
Evidence codes: IEA electronic annotation

Associated genes (1):
- Kif5c (kinesin family member 5C): implicated via orthology, IEA based on KIF5C (Hsa)
